cul5-ring ubiquitin ligase complex
Homo sapiens, Harmonizome dataset COMPARTMENTS Text-mining Protein Localization Evidence Scores

A ubiquitin ligase complex in which a cullin from the Cul5 subfamily and a RING domain protein form the catalytic core; substrate specificity is conferred by an elongin-BC adaptor and a SOCS/BC box protein. (Gene Ontology, GO_0031466)

Set type: cellular component
Association: protein-cellular component associations from automated text-mining of biomedical literature
Measurement: association by text-mining

Genes (14):
CUL5 ELOB UBE2M PRKN TRIM24 ELOC CUL2 RBX1 RUNX1 RELN FLNA PML MRE11 ACE
